ADP signalling through P2Y purinoceptor 1
Rattus norvegicus, Reactome, Enrichment Map gene sets

Identifier: R-RNO-418592.1
Note: members projected from human orthologs

Genes (8):
- Gna14 (G protein subunit alpha 14)
- Mapk14 (mitogen activated protein kinase 14)
- Src (SRC proto-oncogene, non-receptor tyrosine kinase)
- Pla2g4a (phospholipase A2 group 4A)
- Gna15 (G protein subunit alpha 15)
- Gna11 (G protein subunit alpha 11)
- Gnaq (G protein subunit alpha q)
- P2ry1 (purinergic receptor P2Y1)
